Organism: Saccharomyces cerevisiae S288C
Source: Alliance of Genome Resources disease annotations
Evidence codes: IEA electronic annotation

Associated genes (3):
- SSO1 (syntaxin): implicated via orthology, IEA based on STX3 (Hsa)
- FAA2 (medium-chain fatty acid-CoA ligase FAA2): implicated via orthology, IEA based on ACSL5 (Hsa)
- RRB1 (ribosome biosynthesis protein RRB1): implicated via orthology, IEA based on GRWD1 (Hsa)

Further genes annotated to more specific terms (4):
MYO4 CDC42 YPR003C MYO2

Disease: congenital diarrhea
A diarrhea that is characterized by frequent loose or liquid bowel movements where the disease is present from birth.
Identifier: DOID:0060774
Parent terms: is a physical disorder; is a diarrhea
Child terms with annotated genes: congenital secretory chloride diarrhea 1 (1); microvillus inclusion disease (3)
